Set: Defective CYP21A2 causes Adrenal hyperplasia 3 (AH3)
Species: Homo sapiens
Database: Harmonizome dataset Reactome Pathways
Set type: pathway
Association: protein-pathway associations from curated pathways
Measurement: association by literature curation

Genes (78):
- ACSS1 (acyl-CoA synthetase short chain family member 1)
- ACSS2 (acyl-CoA synthetase short chain family member 2)
- ADH1A (alcohol dehydrogenase 1A (class I), alpha polypeptide)
- ADH1B (alcohol dehydrogenase 1B (class I), beta polypeptide)
- ADH1C (alcohol dehydrogenase 1C (class I), gamma polypeptide)
- ADH4 (alcohol dehydrogenase 4 (class II), pi polypeptide)
- ADH6 (alcohol dehydrogenase 6 (class V))
- ADH7 (alcohol dehydrogenase 7 (class IV), mu or sigma polypeptide)
- ALDH1A1 (aldehyde dehydrogenase 1 family member A1)
- ALDH2 (aldehyde dehydrogenase 2 family member)
- CYP11A1 (cytochrome P450 family 11 subfamily A member 1)
- CYP11B1 (cytochrome P450 family 11 subfamily B member 1)
- CYP11B2 (cytochrome P450 family 11 subfamily B member 2)
- CYP17A1 (cytochrome P450 family 17 subfamily A member 1)
- CYP19A1 (cytochrome P450 family 19 subfamily A member 1)
- CYP1A1 (cytochrome P450 family 1 subfamily A member 1)
- CYP1A2 (cytochrome P450 family 1 subfamily A member 2)
- CYP1B1 (cytochrome P450 family 1 subfamily B member 1)
- CYP21A2 (cytochrome P450 family 21 subfamily A member 2)
- CYP24A1 (cytochrome P450 family 24 subfamily A member 1)
- CYP26A1 (cytochrome P450 family 26 subfamily A member 1)
- CYP26B1 (cytochrome P450 family 26 subfamily B member 1)
- CYP26C1 (cytochrome P450 family 26 subfamily C member 1)
- CYP27A1 (cytochrome P450 family 27 subfamily A member 1)
- CYP27B1 (cytochrome P450 family 27 subfamily B member 1)
- CYP2A13 (cytochrome P450 family 2 subfamily A member 13)
- CYP2A6 (cytochrome P450 family 2 subfamily A member 6)
- CYP2A7 (cytochrome P450 family 2 subfamily A member 7)
- CYP2B6 (cytochrome P450 family 2 subfamily B member 6)
- CYP2C18 (cytochrome P450 family 2 subfamily C member 18)
- CYP2C19 (cytochrome P450 family 2 subfamily C member 19)
- CYP2C8 (cytochrome P450 family 2 subfamily C member 8)
- CYP2C9 (cytochrome P450 family 2 subfamily C member 9)
- CYP2D6 (cytochrome P450 family 2 subfamily D member 6 (gene/pseudogene))
- CYP2E1 (cytochrome P450 family 2 subfamily E member 1)
- CYP2F1 (cytochrome P450 family 2 subfamily F member 1)
- CYP2J2 (cytochrome P450 family 2 subfamily J member 2)
- CYP2R1 (cytochrome P450 family 2 subfamily R member 1)
- CYP2S1 (cytochrome P450 family 2 subfamily S member 1)
- CYP2U1 (cytochrome P450 family 2 subfamily U member 1)
- CYP2W1 (cytochrome P450 family 2 subfamily W member 1)
- CYP39A1 (cytochrome P450 family 39 subfamily A member 1)
- CYP3A4 (cytochrome P450 family 3 subfamily A member 4)
- CYP3A43 (cytochrome P450 family 3 subfamily A member 43)
- CYP3A5 (cytochrome P450 family 3 subfamily A member 5)
- CYP3A7 (cytochrome P450 family 3 subfamily A member 7)
- CYP46A1 (cytochrome P450 family 46 subfamily A member 1)
- CYP4A11 (cytochrome P450 family 4 subfamily A member 11)
- CYP4A22 (cytochrome P450 family 4 subfamily A member 22)
- CYP4B1 (cytochrome P450 family 4 subfamily B member 1)
- CYP4F11 (cytochrome P450 family 4 subfamily F member 11)
- CYP4F12 (cytochrome P450 family 4 subfamily F member 12)
- CYP4F2 (cytochrome P450 family 4 subfamily F member 2)
- CYP4F22 (cytochrome P450 family 4 subfamily F member 22)
- CYP4F3 (cytochrome P450 family 4 subfamily F member 3)
- CYP4F8 (cytochrome P450 family 4 subfamily F member 8)
- CYP51A1 (cytochrome P450 family 51 subfamily A member 1)
- CYP7A1 (cytochrome P450 family 7 subfamily A member 1)
- CYP7B1 (cytochrome P450 family 7 subfamily B member 1)
- CYP8B1 (cytochrome P450 family 8 subfamily B member 1)
- FDX1 (ferredoxin 1)
- FDX2 (ferredoxin 2)
- FDXR (ferredoxin reductase)
- FMO1 (flavin containing dimethylaniline monoxygenase 1)
- FMO2 (flavin containing dimethylaniline monoxygenase 2)
- FMO3 (flavin containing dimethylaniline monoxygenase 3)
- MAOA (monoamine oxidase A)
- MAOB (monoamine oxidase B)
- NCOA1 (nuclear receptor coactivator 1)
- NCOA2 (nuclear receptor coactivator 2)
- NR1H4 (nuclear receptor subfamily 1 group H member 4)
- PAOX (polyamine oxidase)
- POMC (proopiomelanocortin)
- PTGIS (prostaglandin I2 synthase)
- PTGS1 (prostaglandin-endoperoxide synthase 1)
- RXRA (retinoid X receptor alpha)
- SMOX (spermine oxidase)
- TBXAS1 (thromboxane A synthase 1)
